Organism: Escherichia coli K-12
Source: Gene Ontology annotations
Aspect: molecular function
Evidence codes: IDA direct assay; IEA electronic annotation

Genes annotated directly (1):
- waaC: enables, IDA PMID:11054112; IDA PMID:22059588; IDA PMID:9446588; IEA

Further genes annotated to more specific terms (3):
waaF waaQ waaU

GO term: lipopolysaccharide heptosyltransferase activity
Catalysis of the reaction: a lipopolysaccharide + ADP-L-glycero-beta-D-manno-heptose = a heptosylated lipopolysaccharide + ADP + H+.
Identifier: GO:0008920
Synonyms: LPS heptosyltransferase activity
Parent terms: is a glycosyltransferase activity
Child terms with annotated genes: ADP-heptose-lipopolysaccharide heptosyltransferase activity (4); lipopolysaccharide core heptosyltransferase activity (1); lipid A-core heptosyltransferase activity (1)
